GO term: intrinsic apoptotic signaling pathway by p53 class mediator
Species: Caenorhabditis elegans
Database: Gene Ontology annotations
Description: The series of molecular signals in which an intracellular signal is conveyed to trigger the apoptotic death of a cell. The pathway is induced by the cell cycle regulator phosphoprotein p53, or an equivalent protein, and ends when the execution phase of apoptosis is triggered.
Identifier: GO:0072332
Synonyms: intrinsic apoptotic signaling pathway by signal transduction by p53 class mediator
Parent terms: is a signal transduction by p53 class mediator; is a intrinsic apoptotic signaling pathway
Child terms with annotated genes: intrinsic apoptotic signaling pathway in response to DNA damage by p53 class mediator (6)
Aspect: biological process
Evidence codes: IBA biological aspect of ancestor; IGI genetic interaction

Genes annotated directly (2):
- ape-1 (Apoptotic enhancer 1 protein): involved in, IBA
- cep-1 (Transcription factor cep-1): involved in, IGI with tfg-1 PMID:25340700

Further genes annotated to more specific terms (5):
- uri-1 (Unconventional prefoldin RPB5 interactor)
- rad-51 (DNA repair protein RAD51 homolog)
- akt-1 (Serine/threonine-protein kinase akt-1)
- ced-13 (uncharacterized protein)
- msh-2 (DNA mismatch repair proteins mutS family domain-containing protein)
